norharman
Homo sapiens, Harmonizome dataset CTD Gene-Chemical Interactions

Link: http://ctdbase.org/detail.go?type=chem&acc=C010262
Set type: chemical
Association: gene-chemical associations by manual literature curation
Measurement: association by literature curation

Genes (8):
MAOB, CYP3A4, CYP1B1, CYP1A2, CYP2E1, CYP2B6, CYP2D6, CYP1A1
